Organism: Xenopus tropicalis
Source: Alliance of Genome Resources disease annotations
Evidence codes: IEA electronic annotation

Associated genes (1):
- b9d1 (B9 protein domain 1): implicated via orthology, IEA based on B9D1 (Hsa)

Disease: Meckel syndrome 9
A Meckel syndrome that has material basis in compound heterozygous mutation in the B9D1 gene on chromosome 17p11.2.
Identifier: DOID:0061294
Synonyms: Meckel Syndrome, Type 9; MKS9
Parent terms: is a autosomal recessive disease; is a Meckel syndrome
